positive regulation of cell fate specification (GO:0042660)
Caenorhabditis elegans, WormEnrichr library Coexpression Predicted GO Biological Process 2018

Set type: genes predicted for the term from their co-expression with genes already linked to it

Genes (184):
abl-1 afd-1 ags-3 ain-1 ain-2 ajm-1 alg-1 apa-2 apb-1 apl-1 asd-2 atf-2 atg-2 bicd-1 C17H11.6 casc-3 cbp-1 cdc-25.2 cdh-4 ced-11 ceh-16 ceh-20 ceh-27 ceh-6 cfz-2
chd-3 cki-1 cls-3 cnt-2 coh-1 cpd-2 crb-1 cst-1 cwn-1 cwn-2 daf-3 dct-1 ddr-1 dep-1 dgn-1 dhcr-7 dlg-1 dpy-22 dpy-27 dsh-1 dys-1 ebax-1 efn-2 egl-27 egl-30
egl-5 elks-1 elt-3 elt-6 epc-1 epg-7 exc-4 exc-9 eya-1 F14B4.1 F43B10.1 fmi-1 fox-1 ftt-2 gei-4 gldi-4 grdn-1 ham-2 hbl-1 hid-1 his-71 hlb-1 hlh-30 hmg-1.1 hmg-1.2
hmp-1 hmr-1 hrpa-2 hsp-3 hst-3.2 iff-2 ina-1 jac-1 jmjd-3.1 jph-1 kal-1 kin-20 kin-32 klc-2 kpc-1 ksr-1 lam-1 lam-2 ldb-1 let-19 let-418 let-526 let-60 lgl-1 lin-10
lin-17 lin-59 lin-66 lit-1 lrch-1 lrk-1 lrp-2 mab-20 madd-2 magi-1 mec-8 mig-10 mig-13 mig-15 mig-2 myrf-2 nhr-25 nsy-1 nsy-4 ntl-2.1 obr-3 pbrm-1 pha-4 pix-1 pkn-1
plr-1 plx-2 pmk-1 pmk-3 pptr-1 pqn-80 pros-1 ptp-3 ptrn-1 puf-9 R03E9.2 rabr-1 rgl-1 rho-1 rpm-1 sax-3 sdn-1 sea-2 sec-16A.2 set-16 shn-1 sma-1 smp-1 sor-1 spat-3
spc-1 sqst-1 sup-12 sup-26 sup-37 syd-2 syg-1 syg-2 tag-196 tbx-2 ten-1 tln-1 tlp-1 toca-1 tsp-21 ttx-1 uig-1 unc-112 unc-130 unc-44 unc-5 unc-6 unc-62 unc-70 unc-73
unc-83 unc-84 unc-97 vab-23 vab-3 Y67D8C.9 zag-1 zfp-1 zoo-1
